Organism: Xenopus laevis
Source: Alliance of Genome Resources disease annotations
Evidence codes: IEA electronic annotation

Associated genes (21):
- tlr2.L (toll like receptor 2 L homeolog): marker via orthology, IEA based on TLR2 (Hsa)
- mmp9.S (matrix metallopeptidase 9 gene 1 S homeolog): marker via orthology, IEA based on MMP9 (Hsa)
- lta.L (lymphotoxin alpha L homeolog): implicated via orthology, IEA based on LTA (Hsa)
- cftr.L (cystic fibrosis transmembrane conductance regulator L homeolog): implicated via orthology, IEA based on CFTR (Hsa)
- pdgfb.L (platelet derived growth factor subunit B L homeolog): marker via orthology, IEA based on PDGFB (Hsa)
- mmp9.2.S (matrix metallopeptidase 9 gene 2 S homeolog): marker via orthology, IEA based on MMP9 (Hsa)
- chia.S (chitinase acidic S homeolog): marker via orthology, IEA based on CHIA (Hsa)
- cfb.L (complement factor B L homeolog): marker via orthology, IEA based on CFB (Hsa)
- tlr2.S (toll like receptor 2 S homeolog): marker via orthology, IEA based on TLR2 (Hsa)
- tlr9.L (toll like receptor 9 L homeolog): marker via orthology, IEA based on TLR9 (Hsa)
- cfb.S (complement factor B S homeolog): marker via orthology, IEA based on CFB (Hsa)
- il1b.L (interleukin 1 beta L homeolog): marker via orthology, IEA based on IL1B (Hsa)
- cftr.S (cystic fibrosis transmembrane conductance regulator S homeolog): implicated via orthology, IEA based on CFTR (Hsa)
- il1b.S (interleukin 1 beta S homeolog): marker via orthology, IEA based on IL1B (Hsa)
- sftpa1.L (surfactant protein A1 L homeolog): marker via orthology, IEA based on SFTPA1 (Hsa)
- nr3c1.L (nuclear receptor subfamily 3 group C member 1 L homeolog): marker via orthology, IEA based on NR3C1 (Hsa)
- lta.S (lymphotoxin alpha S homeolog): implicated via orthology, IEA based on LTA (Hsa)
- pdgfb.S (platelet derived growth factor subunit B S homeolog): marker via orthology, IEA based on PDGFB (Hsa)
- nr3c1.S (nuclear receptor subfamily 3 group C member 1 S homeolog): marker via orthology, IEA based on NR3C1 (Hsa)
- ltc4s.2.L (leukotriene C4 synthase, gene 2 L homeolog): implicated via orthology, IEA based on LTC4S (Hsa)
- mmp9.2.L (matrix metallopeptidase 9 gene 2 L homeolog): marker via orthology, IEA based on MMP9 (Hsa)

Further genes annotated to more specific terms (1):
irak4.L

Disease: sinusitis
A paranasal sinus disease involving inflammation of the paranasal sinuses resulting from bacterial, fungal, viral infection, allergic or autoimmune issues. Symptoms can include fever, weakness, fatigue, cough and congestion. There may also be mucus drainage in the back of the throat, called postnasal drip.
Identifier: DOID:0050127
Synonyms: Sinusitides
Parent terms: is a paranasal sinus disease; is a Inflammation; is a Respiratory Tract Infections
Child terms with annotated genes: maxillary sinusitis (1)
